Experiment (factor, cell type, genome): CTCF EPITHELIALCELLOFPROXIMALTUBULE HG19
Species: Homo sapiens
Database: ChEA3, ENCODE ChIP-seq library
Content: genes bound by the factor in one ENCODE ChIP-seq experiment

Putative targets (1850):
CATSPERT, YTHDF2, ZNF75A, GRK2, TSEN2, GOLT1A, PIP5K1C, GLTP, SEC62, INPP5E, ATXN3, IRAK2, RPL10A, NDUFB3, THOC2, ILK, EML3, HADHB, GPRIN1, USP32, ECHDC2, CREG2, EHD3, IARS1, ATP7A,
AKR1A1, YTHDC2, YLPM1, CLU, PLAGL2, COX7B, ZNF674, MTMR6, ZC3H10, PCDHAC1, MYLIP, INKA2, PCDHA4, TNIP2, RAD51D, PHKG1, ALDH6A1, ZBTB42, RPL5, USP3, B4GALT3, JAK2, SLC37A4, IKZF3, UBA6-DT,
DHRS13, FAM43A, MMAA, RAB32, CATSPER4, SLC12A5, FAM47E-STBD1, COG8, SLC36A1, GRPR, FAM76A, GPRC5A, PRKAG1, USP53, PRELID1, OCRL, SLC22A17, KLHL27, RPS19, ATM, SCARNA2, TMOD4, CDK11B, PCDHB6, POLR3E,
EXTL3, KCNJ11, ZNF607, ULK3, HS1BP3, TEF, TRAM1, TRAPPC6A, FXN, IFT46, SLC67A1-AS, MAPK8IP3, ZNF701, SLC25A44, MCM3AP-AS1, CNNM3, SNORA17A, ATN1, CDK20, PDS5A, ASNS, PIERCE2, TMEM242, COMMD2, DDX20,
TTC39B, SLC5A10, KHDC1, ANK3, AFMID, ZNF282, SLC30A4, RFESD, VTI1A, GMPS, MIR2277, CEBPB, SLC17A1, PEX1, TLR6, ABCB7, MELTF, MLEC, GLUD2, PRRC2C, ANKRD20A5P, PCCB, GUCY2EP, MIR3199-1, OAT,
SMPDL3B, ELOVL7, STARD10, TMEM208, AP2A2, SERPINE1, ARL4A, COMTD1, TSFM, ZNF814, PUS7L, CXCL3, HAUS7, DPH7, HYAL3, DDX18, EXD3, PLPP6, MZT2A, TSC22D3, HLCS, AFF1, CHAC2, LINC00240, TNR,
ERMN, N4BP2L2, SIPA1, KHK, CISH, ATXN7L1, RNF215, MAML2, PSTPIP2, TBPL1, TMX4, GABPB2, COX6C, SNX19, VPS36, BACE1, LMTK2, EMC9, NME1, ZCCHC9, DAAM2, GPR3, RBM48, IRF9, ATPAF2,
TFPI2, QRFP, PPP1R37, ODAD4, B3GLCT, PRR23B, POFUT1, MORN4, PTPN18, RPL26, IZUMO4, ZDHHC5, CES3, FAM171A2, FBXO6, MAN2A2, RPL38, GRIA4, SNAR-G1, SLC35B4, PPM1F, GBA3, SNHG7, PPP1R14A, TDG,
PRPSAP1, TUBGCP5, POLR1F, KAT2B, GDPD2, CMPK1, MRPL17, BIRC2, DOP1A, FABP5, ERBB3, MED12L, HCG11, ANKRD20A11P, SBK2, MRPL42, ANKRD46, FAM225B, ANKRD31, SGPL1, DPH2, OXR1, LAMA3, KIFBP, ELL3,
DNAJC11, DPP9, CBR4, PCDHA3, ZDHHC1, TGM2, CDK11A, ITGA6, SMARCC2, NAA80, CLCF1, FNDC1, CRACR2A, AGAP2-AS1, PF4V1, WRAP73, RPS4X, HDDC3, GRAMD1C, CPE, WIF1, SNORD50B, ZNF638, FANCI, CX3CL1,
DET1, RHCG, NAAA, PIGB, HNRNPUL1, SORL1, RPP14, TOMM6, IFI35, LMBRD1, EIF2D, TAFA2, TM2D3, ADORA2B, THSD1P1, TPTE2P1, RNLS, MIR4645, MAST1, XKR8, SYS1, TLCD1, CETN4P, GSTZ1, TBC1D20,
ARHGAP22, ASF1A, PINK1, CRYBB2P1, SPECC1L, SCARA5, MPZL2, EID2B, EIF5B, CCPG1, MAPK1IP1L, ABCD2, POMT2, EARS2, PRICKLE2, ALG13, TNFRSF21, BTBD1, SRGAP1, MS4A15, CORO1C, COQ10B, TUFM, CHD1L, EPDR1,
IL18, ZNF490, ZC4H2, SLC31A2, SLC14A2, INTS3, KIZ, ADGRG3, AAAS, MIR1322, RPP40, ZBTB39, CCDC144BP, RHOJ, METAP1, CAPZA2, ARHGAP29, DDX6, AMIGO3, ALKBH5, STK4, DPYSL3, POLDIP3, MTNR1A, MKNK2,
MTERF1, FGFR1, MCIDAS, ANKRD2, NOP10, MBD1, PCGEM1, FBXO4, ABHD6, BAMBI, CAV1, CT62, OS9, GDF15, FBXW5, SLC35B2, CENPF, NCOA3, FA2H, DAB2, EIF3G, RNF224, USP15, HDAC11, FUNDC1,
SPEF1, CPNE4, KYNU, BIRC3, RND3, UBE2O, PMPCB, ABCA15P, TMEM51, PCDH15, MMP10, PDZD9, CHMP5, DENND4B, BOLL, DENR, MBTPS2, KIF11, PDGFD, MRPL39, EDAR, FOXA3, SREK1IP1, HM13, TPR,
PGAM1, GNPTAB, MARCHF7, LENG1, PCNX1, SLC44A3, NRTN, RPS15, KCNJ6, TOM1L1, PIGK, ZNRF2, TMCO6, VPS8, RGS20, TAF1B, TDRKH, SCAF8, PCDHA8, STK32A, MYC, SCAI, ZNF589, TNS1, KAT5,
BCL7C, FBXO34, RNF216, FLRT3, CASP10, SETDB1, MRPL38, KIAA1191, DUSP11, SETDB2, ZNF555, PRKAB2, CDC42BPG, SMPD2, SNORD42B, CAMLG, CCZ1B, WFDC10A, ZNF691, FUZ, PSMG3-AS1, PRPF40B, NTRK2, PCDHGA2, MARCHF5,
TP53I11, REPS1, SLC25A38, ANKRD63, TUBBP5, DHX8, PLXNB3, ZFP64, C1GALT1, IER3, MDFIC, MLLT11, RRP8, ANKS6, C2CD3, GUCY1B1, PSMC3IP, SLC25A22, RSAD1, ZNHIT1, APOBEC3F, MINDY2, TRIM47, CATSPERG, TBX1,
CARD8-AS1, SCRN2, GSTA4, BTBD17, FBXO40, FAM199X, NDST3, NMUR1, RSL24D1, FAM50B, SLC16A14, RAB21, SAMD8, CARD8, NEFL, PFDN4, IL12A, RGS7BP, SNAR-I, MAP2, TTC5, CASP2, ERP29, PRMT7, TTLL4,
SLC20A1, NDST2, RPL11, DDOST, RNF144A, CARM1, RBM10, COG3, NR4A3, RPL26L1, MYO5B, SNAPIN, XTBD1, MTMR9, RPS20, TMEM134, EIF1B, TBC1D2, IL6R, RABGGTA, SELENOM, TMEM184C, PSMC5, RSPH3, SMARCD1,
RP9, SLC60A2, GHITM, RNF135, TMBIM4, CCNL2, KCTD8, TM7SF3, POLR2J4, RASGEF1C, SPAST, RNF150, GAA, SPOCK1, FKBP3, ZC3H7B, PSME3, UQCRC1, ALOXE3, FAM131C, PCDHGA11, CALCRL, TCHP, GSTM1, C2CD5,
DYNC2H1, MYSM1, NOM1, PRDM1, LRRC42, TYSND1, PCDHGC3, GGT7, BOLA3-DT, SYNM, PPA2, TSSK3, GUSBP4, IFIH1, PIN1, TMEM205, TIGD7, R3HCC1, ACYP2, CCDC149, RAB3IP, PCGF5, SETD1A, CHD9, MIR663A,
FBXO43, ERCC6, SDC1, LMNB2, GGACT, NIP7, ST6GALNAC2, ANKH, ALKBH2, STAM2, IQGAP2, PAXBP1, SETBP1, LPGAT1, SUFU, SNRPD3, ATXN1, P4HTM, ABCC10, ZNF883, CCNYL1, MYBL1, RARS1, ARMC10, NME1-NME2,
MRPL12, SLC13A2, TAB1, MIR152, COIL, USP2, KIF21A, OTUD3, ANTXR1, ITM2C, ERLIN2, SRXN1, TWSG1, BACE2, SNHG11, EPRS1, MAT2A, DENND6B, PODNL1, KRTCAP2, B4GALNT1, TBC1D14, ATP6V1G2, MORF4L2, TSSK6,
EDN1, DNLZ, TBX6, HYCC2, CIAO3, FAM162A, IGBP1, POLR2J, AMDHD1, CYP4V2, CLGN, ZNF568, MIR4521, TTC33, HOXD10, ZNF337, ZNF593, PIGC, ZNF747, MYBBP1A, SLC39A1, ZNF585B, SLC25A37, ST3GAL5, FXR2,
BRIX1, DOC2GP, ALG5, SNX2, DNMBP, GTF2I, KCTD6, PIGF, TAF1D, SLC25A4, PTGER1, PDS5B, SCAMP1, MED17, RPL22L1, MCM10, RPL23AP82, FGFBP2, IL1RAP, RAB11A, OCIAD2, PARP14, N4BP2, IRAG1-AS1, DTD1,
CISD3, ALDH7A1, MIR3939, ASB8, PPP1CB, PAIP2, BBS5, ASNSD1, AIMP2, CDC37L1, NR2F1-AS1, ARPC3, ACOX1, PPP1R21, CDK17, MIR145, PIH1D1, DAZAP2, TLR10, ECD, ZRANB2, ELAVL4, GMFB, TOR2A, ACTL8,
SGTA, KIFAP3, PTPRE, TLE3, BDH2, DRC2, PPP1R9A, NUDT17, NDUFB10, COL21A1, POLH, HSD17B6, ATP6V0D1, CAPN1, ACTR3C, POLR2D, MAP3K5, STX16-NPEPL1, NFKBIL1, PTGS2, PHTF2, CGRRF1, TOMM22, TLL2, MIR197,
ZNF843, SGK1, DNM1, CHGB, MIR3185, ASB6, SFI1, MRPS2, ACKR3, NCKAP5, GOT2, NEK5, FAM66C, GATA6, TMEM219, LRRTM3, TADA1, SNHG20, SLC12A2, PSMB7, COCH, SPATA20, MAT2B, ARHGEF16, EPB41L2,
GALNT14, NKIRAS1, UTP25, INSIG2, ANKRD39, CENPA, PRPF6, PPP2CB, TAMM41, YDJC, P4HA1, POLR2C, UBXN4, PCDHB7, SEPTIN9, RELT, ZNF266, TSPAN6, SLC37A2, HINT1, NBN, CCDC148, AGO1, KAT6B, RNF43,
CEMIP2, TSLIG3C, SARAF, UBTD2, USPL1, GUSBP1, TMEM116, SVIL, ACCS, KITLG, AOX1, GPKOW, HACL1, SLC16A9, PPIL4, BNIP3L, LINC00482, KIF2A, FAM149B1, HPD, CERKL, MIR4729, GNAS, ROR1, HYCC1,
MDC1, RFK, MRPL23, CRLF3, TPST1, GTF2F1, MAP2K7, PTPRU, ANXA2P2, GYS1, FAM3C, INSYN2B, ARB2A, CDCA8, EIF2S1, SYCE3, TMEM106C, NDUFV1, ZCCHC4, NEURL3, RPRM, TRAF3IP2, DPP8, UBE2Q2P1, GBA1,
RBM7, OMA1, TMEM44, NUP43, LRRC36, IWS1, KRT7, ABR, OLFML2A, TPH2, FRA10AC1, GSTA2, XPO5, CSDE1, EPHA1, ZNF212, SSR3, EXOG, CLDN6, VPS18, NECAP2, WDR70, CALB2, RBM15B, PUM1,
SIDT1, NAPB, SNX16, PBLD, ABHD8, H4C4, LRRTM4, GPR156, FLT3LG, ZNF341, NAE1, RETREG2, ASAH1, OLFML3, TAF12, PARM1, CCZ1, CLUL1, TMEM144, ZNF620, YME1L1, NBPF10, GDPD1, RAI1, PRDX5,
RHOC, TONSL, CD24, PMS2, NUS1, CD8A, VPS13D, PARL, FRMD4B, WDFY3-AS2, SPTSSB, SRP9, RBM34, NCKIPSD, RNF152, KIF12, RSBN1L, ZNF772, RND1, ITGA10, DPEP3, SRSF4, FAM8A1, OXTR, PLEKHH3,
NPY1R, PXN, MYO1D, NBL1, TFIP11, PAK6, GEMIN4, PAFAH2, ZBBX, SLC2A11, TRAF6, LYPD6, PIGO, PPIB, RAB2B, APOO, MTHFD1L, STRA8, ADPGK, RRS1, ZNF746, GLIPR1L2, VEZT, ZNF548, OVCA2,
RAB6A, REL-DT, EIF2B4, PIR, AP4B1, HACD1, DGAT1, FDX1, TMCO1, EFHD1, TGFA, DAGLA, LCN10, FAF1, ZNF221, ACAT1, PSMD6, SRSF10, ADSS2, DGAT2, PRKAA1, TK1, ATP8B3, AGMO, NLE1,
SNORD50A, MIR155HG, WRNIP1, MED23, VPS4A, SEMA3G, ACBD6, ZNF140, NMB, GALNT16, ANKRD17, RUBCN, DCC, CCBE1, MARVELD2, RCAN2, HIC1, IPO9, SLC38A11, NTHL1, STOML1, B3GALNT2, ZNF354B, CDC73, EPHB1,
EP400, SEMA6A, FAAH2, PCDHGA4, COLEC11, TMEM170A, SIRT4, REEP5, TTPAL, AARS2, SEC14L1, MIR22, SLC29A3, METTL2B, RBPJL, DCLRE1B, DAPK3, NDUFAB1, MICAL3, NFKBIA, PTPRM, SPATA2L, SNORD1C, ZC3H7A, TSNAXIP1,
TMBIM1, COL6A4P1, RHOT2, NAA20, PKN3, ISG15, ATG16L1, APBB1IP, LAMTOR1, PABPC4, THSD7A, KRTAP1-1, RALGAPA1, EHD2, STEAP1B, PCDHA12, TMEM272, TEN1, EID2, ZNF785, LRRC4C, SOAT1, MREG, MYO1B, AHCYL1,
SLC30A5, ITGA3, PDRG1, PTP4A1, SWAP70, LBX2, IFT38, EXOSC6, PCNA, NOXA1, PCDHB5, FRY, TBCA, ADAM17, SNAR-H, SLC6A15, MIR138-1, CNNM1, PSMD11, PRSS50, TP53BP2, FYTTD1, HMGB3P1, TTC4, BLM,
AQR, PLA2G4F, CERCAM, CAMTA2, MAPK1, BCL2L1, TFAM, KRI1, ABHD5, POLR2J3, JADE1, MAP3K20, TDRD7, HELQ, INO80D, KCTD18, SELL, MMP14, ATOX1, GTF2H2C, DGKD, PELO, ZNF765, TOX4, CA13,
PLCB3, TMEM184A, SH3PXD2A, KHDRBS3, COQ10A, PDSS2, MT1DP, RPIA, TBC1D9B, MAP2K1, MEST, CAB39L, SETD6, RPS28, KCNH1, FXR1, PTPRK, TSPAN16, BOLA3, TMTC4, ERMP1, MOB3A, SPECC1, PPP6C, NABP2,
TRIB3, MIR100HG, APBB2, STEAP1, VIRMA, TRO, PARP3, SUGT1P3, ZNF767P, USP42, TMEM63A, RRAGA, HIVEP3, SGSM3, LIMK2, IFFO1, IRAK4, SNAR-G2, CCDC90B, PELI2, SNX10, RWDD3, ZNF219, NANS, GSS,
KCNC1, NFU1, UBR7, MIF4GD, ABCB10, DMAC2, LRRC58, ELOVL2, GRM1, P2RX4, CUX1, MAP4K5, ILF2, GTPBP10, GCHFR, HOMER3, F2R, ZNF585A, SNORD111B, GRIN3B, THOC5, UBASH3B, EIF1B-AS1, NOL9, RGPD5,
CYP7B1, ABCE1, RAB24, SRRT, HOXA1, MOGS, XPR1, PLEKHA8P1, NOC3L, RPS3A, DHX34, ANO6, CAPN5, UNC79, UTP6, TMC4, SLC35G2, GGCX, POM121L2, CBLN2, PARK7, MTHFS, STAG2, ADCK5, DEF8,
TLR1, MB, ADD2, QDPR, MATK, ADAMTS17, PSMB4, FXYD7, UBFD1, RRP1, CCDC127, FAM171B, MND1, TMED1, NDUFA6, MTDH, FAF2, NSMCE4A, VIM, ENOSF1, GFM1, DEF6, TIMM8B, MPPED2, CCDC144A,
CAMK2D, POLR3A, PCDHB10, TMEM221, ARV1, RNF123, PCDHGB7, RGMB, SRSF3, RAB14, TIPRL, HPS1, RUFY4, LMBR1L, EHD1, ARPC1A, STXBP3, DDX47, THAP2, HAX1, HAUS6, SCGB1D2, MRGPRF, NCOR1, YKT6,
ZNF417, COX15, PRECSIT, MAN2C1, RPGR, NHLRC1, ZNF761, WIPF2, HEBP2, NOL7, DNAJB2, NR2C1, GTSE1, CREM, FIBCD1, KRT15, CT45A1, CCNG1, STAG1, CYRIB, BCAS4, ATP6V1G1, FAM133B, SNRPE, SPEF2,
TIGD4, SEMA5B, RPL36A-HNRNPH2, CASP7, NDUFB11, TMEM106A, CALHM5, APBA3, IBA57, ZNF34, SCO1, TIMP2, TCN1, MAPT, DOCK6, HSPA2, ZNF416, SMTNL2, TAF1C, UBA6, PLPP3, CLDN1, PSMD1, GDE1, AKR1B1,
NEURL2, MELTF-AS1, ADRM1, PPIF, B3GALT4, SDHAP3, PSMD3, DIP2B, LIX1, MOB1A, PRELID2, PRDM4, IFI6, ARL8B, SGCZ, RBM17, ZEB2, ABCD4, SDHA, ATP6V1D, CUL5, NDUFA7, MYH7B, NCKAP1, CSPP1,
PHLDA1, SERPINB1, RMDN1, LRRC8C-DT, PDCD11, FAM111A, ALPL, TP53RK, MMACHC, GPR37L1, RBM19, MAPKAPK3, LUC7L2, GULP1, RAPGEF3, LATS2, KLHL3, NRG2, VPS13C, HTR7, NIPAL3, ZNF202, MYO18A, BATF2, PPIL6,
CFL1P1, TMEM65, BAG1, CPNE3, EEF2K, UFL1, ARSA, RINT1, ANKRD18DP, GRIK4, ZNHIT6, STIM2, HMOX1, NUP107, COPS4, EXT2, ECI1, TGFBR2, LMO1, TPPP3, CELF1, SLC19A2, COG2, NCEH1, SCN2A,
SOCS2, PHAX, LAMB2, DBNDD1, C1R, TTC32, ZNF354A, SGCE, STIP1, NADK2, ADPRS, HEXIM2, RIIAD1, FLNB, MOB3B, HMSD, SECISBP2L, CPEB3, STEAP2, PKNOX2, SLC25A5-AS1, TEX261, CCDC63, GAPVD1, MRPS33,
RERG, WDR41, FBXL13, AADAT, FNTB, CADM1, TMEM41B, ZNF70, NOL11, TMEM255B, RHOT1, CFAP58, FAM66B, TMEM105, ZFC3H1, KATNA1, HIBADH, ACAD8, MACC1, TNIK, ZDHHC18, FGD6, RP9P, ENDOG, SLC61A1,
FRG1, BARX2, NID1, RAB12, RSF1, TTC13, BNIP1, NSMCE1, PRKCG, ABCA17P, RPL23A, ST13, SPG11, GSTP1, SEMA3C, THAP8, HIF1AN, EXOC5, ARFIP1, SPOCD1, MLLT10P1, OR2L13, GTF2H2C_2, HTR1E, EML5,
CGB1, ZNF554, SRF, ALCAM, DIRC3, SCO2, GPALPP1, PCDHB13, ODAD3, NSG2, BICDL3P, ESS2, TUBB2A, UPK1B, BECN1, HOOK2, NDUFAF4, SNORA52, CDC42SE1, ROR2, ABHD3, MRPL58, NOB1, COQ2, PIGH,
OAF, SCN3A, ARID5A, ARMC5, ACOT13, ITGB3, NTAN1, H3C2, IER2, SVIP, CREB3L4, PIK3IP1, IFITM2, RUFY2, STAU2, HEXB, CAND1, ZNF697, FITM2, BTBD18, SLC33A2, NMT2, MAPKBP1, ROM1, CCDC59,
RNF214, NUCB1, GPSM2, TP53, UBAC1, ABCA3, ATAD2B, DFFB, QSER1, FCHO2, NUP153, CILK1, PLSCR3, SV2B, SCNN1G, RFFL, DUT, MIR3648-1, DPY19L1, RIOK1, CLOCK, C1S, POP1, AP4E1, SULF2,
HSBP1L1, CGB2, MUS81, PAH, POFUT3, CDS2, RNF146, TMBIM6, MRPL55, SLC25A51, GLIPR1L1, PLEKHJ1, AANAT, CWF19L2, SRRM3, TRHDE, LRRC71, ZNF783, TRIM41, GEM, RAD1, TMT1B, LINC00254, ATMIN, U2AF1,
CIB2, TXNRD1, CCDC88A, KIAA1328, RNF141, GSPT1, SLC48A1, IGF1, EPB41L4A-AS1, SRGAP3, PSAT1, FBXL21P, BPGM, PSMD9, LXN, FBXO42, MRPL34, ABLIM3, ZNF786, SPP1, PPIH, HECW2, ZNF425, TACR1, PCSK5,
TARS2, PDE4A, RTN4R, ZNF180, BRWD1, NCOA4, PKIG, PEG10, LSM11, TPD52L1, GNAI1, HSD3B7, SAMD10, ANXA7, POLR3B, SMCP, MESTIT1, KY, MIR3148, PRAME, CAB39, STX16, SCAF11, ADAM32, RIDA,
FRS3, CEP135, KDELR1, RNF39, CPAP, TRPC4AP, GATAD1, ZNF502, HYOU1, ZBTB45, CCND1, RADIL, MDM2, GJC3, ETFDH, FUCA1, CBLL1, THYN1, NLRX1, TOMM20L, METTL5, MIR330, CDC25B, C1RL, NUDCD2,
PRR14, POLM, SH3GLB1, METTL2A, LRIF1, MIR130A, GUK1, HINT3, ABCA2, PIH1D2, TSC2, BOD1L1, UBXN2B, MIR1915, COMMD6, CSTF3, CD80, NEDD4, HOXC10, PRKCQ, PYGO2, CCDC69, RSPH4A, GPR160, LINC00466,
CCDC142, WDR33, PCDHA1, KCNT1, ODAD1, SLC25A15, RNF7, ZNF114, ADAMTS1, ANO3, TIPARP-AS1, DBIL5P, CPSF1, DNMT3A, LIN54, RNF216P1, SNAPC5, ZFAND4, VPS37D, HBQ1, NDUFB7, LINC02389, FBXL9P, HNRNPK, NCBP2,
KIF20B, SAAL1, RPLP0, EIF4EBP3, MBD2, ANKRD44, TEN1-CDK3, TRAPPC5, SLC28A1, FHIP2A, CFAP251, TOMM7, SLC25A18, HIBCH, ZBTB33, ABI1, CABP1, IVNS1ABP, DYNLL1, AGFG1, LPIN3, POLR2H, LAMC3, PALM3, SPRYD4,
MIR449C, PYROXD1, TADA2B, LRRC59, AP5M1, MIPEP, CLTB, HADHA, RBM45, PAK1, XYLB, ZNF3, PCDHA2, GALNT4, NUCKS1, ZNF398, CEP104, AZI2, RPL36, HSD17B11, HSPH1, GPATCH2, HSPA4L, RYBP, RNF217-AS1,
PXYLP1, KCNF1, HOTAIRM1, PANK2, PXDC1, PSMD8, H1-1, C1QBP, SNX13, ETS2, ZBED11, CEP120, SH3BGRL3, EXD1, MIR3188, ZDHHC6, UBE2L6, ZFP36L1, BEND3, ZC3H13, BAK1, HS3ST1, C1QL4, ACBD5, ZNF559-ZNF177,
TTF2, ZNF256, PDGFRL, RPSA, CRB2, FARS2, ESR1, MIR4515, MIEN1, IFI27L2, REXO2, F5, OSGEPL1, COPS8, FASN, PCDHGB1, DCUN1D4, SRSF9, ANP32B, ALAD, KDM1A, PARP1, CDIPT, CCDC83, ELAPOR2,
DDX46, ZNF594, PHF14, POU2F1, ZSCAN12, INTS1, PRPF18, AHCY, PIPOX, GOLPH3L, PTPN9, PCDHB2, OPA1, LRRC8C, RAB1A, KCTD19, SNRPD1, ZNF611, CLUHP3, ZNF346, CEP57L1, CYB561D1, EI24, TUBG1, HECTD2,
KDM3B, RGPD8, DTWD2, FAM225A, CD274, UBQLN4, ITGA1, SNX17, SPRYD7, DAAM1, ZNF268, ZC3H12C, SH3GL1, STYK1, DEFB1, CXCL2, GGNBP1, ANKRD10, ANKRD52, SLC9A4, TIMCC, CEBPA, PCP4, MICAL1, SCAP,
CCDC6, ATP5ME, SLC7A6OS, SACK1D, ELMOD2, ZNF384, CCDC7, DCTN1, FTSJ3, PTBP3, KRT20, BCRP2, FBXO46, ANKRD6, HAPLN2, MEAF6, TMEM179B, ZFAND6, TMC7, BTC, PDLIM1, MIS18BP1, ATAD1, MDP1, SUPT3H,
SCG2, RPL36A, CATSPERD, PRSS30P, NUFIP1, TMEM18, ZNF280C, TMEM150A, GSTA1, API5, MZT2B, PSMG3, CELF5, SAE1, TCTN3, NCOA5, CYB5R4, KCNK5, MKS1, PCDHA6, TUBGCP6, PCDHGA9, TTC7B, MED4, BMPR1B,
BICRA, SLC27A2, VPS25, TNFRSF14, ALG10, SF3A3, CRBN, PCDHGA12, MAPK14, C2CD4A, TPGS2, GYG1, MIR3199-2, CCDC163, MALL, GOSR1, MNAT1, SLC25A48, CNIH1, UBE3D, FADS1, FIBP, RGS9, MACROH2A2, GCH1
